Abnormal Amnion Morphology MP:0005029
Mus musculus, Enrichr library MGI Mammalian Phenotype Level 4 2024

Set type: genes associated with a phenotype
Resource: http://www.informatics.jax.org/

Genes (19):
Brca2, Hand1, Bmp1, Ptk2, Suz12, Fn1, Sephs1, Mecom, Foxf1, Otx2, Mixl1, Smad5, Tlx2, Becn1, Fgf8, Cripto, Pagr1a, Pxn, Sec23a
